Gene list: 16584549-Table1
Species: Homo sapiens
Database: Harmonizome dataset GeneSigDB Published Gene Signatures
Study: PMID:16584549
Link: http://genesigdb.org/genesigdb/signaturedetail.jsp?signatureId=16584549-Table1
Set type: PubMedID
Association: gene-PubMedID associations by PubMedID of publication reporting gene signature
Measurement: association by data aggregation

Genes (9):
FABP4, SCD, HSD17B2, CASP1, PLAT, KRT13, INHBA, PI3, IFITM1
